Gene list: mitotic spindle midzone (GO:1990023)
Species: Caenorhabditis elegans
Database: WormEnrichr library Coexpression Predicted GO Cellular Component 2018
Set type: genes predicted for the term from their co-expression with genes already linked to it

Genes (45):
ani-1, brc-1, cdl-1, cdt-1, ced-9, chk-1, crn-1, csn-5, cyb-1, cyk-4, dscc-1, efl-1, elb-1, hcp-4, hcp-6, hel-1, his-72, hpl-2, hrpa-1, htz-1, icp-1, knl-3, let-418, lin-53, lin-54,
mis-12, mrg-1, pig-1, pola-1, rfc-3, rsp-2, rsp-4, rsp-6, scc-1, sex-1, snr-3, spdl-1, swsn-2.2, sys-1, T19H12.2, tam-1, tipn-1, top-2, unc-59, ung-1
